Pathway: Wnt signaling pathway
Species: Mus musculus
Database: Rat Genome Database Pathway Ontology annotations
Description: The secreted glycoproteins of the Wnt family regulate a wide spectrum of developmental processes and they are also playing important roles in the adult organism. Deregulation of Wnt cascades has oncogenic effects and is responsible for tumorigenesis in adults.
Identifier: PW:0000008
Parent terms: is a signaling pathway pertinent to development; is a glycoprotein signaling pathway
Child terms with annotated genes: Wnt signaling, canonical pathway (76); Wnt signaling, non-canonical pathway (44); altered Wnt signaling pathway (8)
Evidence codes: IDA direct assay; IEA electronic annotation; IMP mutant phenotype; ISO sequence orthology; TAS traceable author statement

Genes annotated directly (3):
- Cdk15 (cyclin dependent kinase 15): IMP PMID:23095888
- Wnt1 (WNT family member 1): IMP PMID:9353119; IEA from KEGG
- Wnt10a (WNT family member 10A): IDA PMID:17286598; TAS; IEA from KEGG

Genes annotated directly: IEA from KEGG (119):
Apc Apc2 Axin1 Axin2 Btrc Cacybp Camk2a Camk2b Camk2d Camk2g Ccnd1 Ccnd2 Ccnd3 Cer1 Chd8 Chp1 Chp2 Crebbp Csnk1a1 Csnk1e Csnk2a1 Csnk2a2 Csnk2b Ctbp1 Ctbp2
Ctnnb1 Ctnnbip1 Cul1 Cxxc4 Daam1 Daam2 Dkk1 Dkk2 Dkk4 Ep300 Fbxw11 Fosl1 Frat1 Frat2 Gm12844 Gm9839 Gsk3b Jun Lef1 Lrp5 Lrp6 Map3k7 Mapk10 Mapk8 Mapk9
Mmp7 Myc Nfat5 Nfatc1 Nfatc2 Nfatc3 Nfatc4 Nkd1 Nkd2 Nlk Plcb1 Plcb2 Plcb3 Plcb4 Porcn Ppard Ppp2ca Ppp2cb Ppp2r1a Ppp2r1b Ppp2r5a Ppp2r5b Ppp2r5c Ppp2r5d Ppp2r5e
Ppp3ca Ppp3cb Ppp3cc Ppp3r1 Ppp3r2 Prickle1 Prickle2 Prkaca Prkacb Prkca Prkcb Prkx Psen1 Rac1 Rac2 Rac3 Rbx1 Rhoa Rock1 Rock2 Ruvbl1 Semp2l1 Semp2l2b Senp2 Sfrp1
Sfrp2 Sfrp4 Sfrp5 Siah1a Siah1b Skp1 Smad2 Smad3 Smad4 Sox17 Tbl1x Tbl1xr1 Tcf7 Tcf7l1 Tcf7l2 Trp53 Vangl1 Vangl2 Wif1

Genes annotated directly: TAS; IEA from KEGG (20):
Wnt8b, Wnt10b, Dvl2, Wnt7b, Wnt2, Wnt5a, Wnt9b, Wnt11, Wnt8a, Dvl1, Wnt3, Dvl3, Wnt6, Wnt2b, Wnt3a, Wnt4, Wnt7a, Wnt16, Wnt5b, Wnt9a

Genes annotated directly: TAS; IEA from KEGG; ISO (10):
Fzd5 Fzd3 Fzd4 Fzd7 Fzd9 Fzd2 Fzd1 Fzd8 Fzd6 Fzd10

Further genes annotated to more specific terms (42):
- Arrb2 (arrestin, beta 2)
- Cav1 (caveolin 1, caveolae protein)
- Cdc42 (cell division cycle 42)
- Celsr1 (cadherin, EGF LAG seven-pass G-type receptor 1)
- Chd7 (chromodomain helicase DNA binding protein 7)
- Csnk1g1 (casein kinase 1, gamma 1)
- Cthrc1 (collagen triple helix repeat containing 1)
- Cul3 (cullin 3)
- Flna (filamin, alpha)
- Frzb (frizzled-related protein)
- Gsk3a (glycogen synthase kinase 3 alpha)
- Klhl12 (kelch-like 12)
- Kremen1 (kringle containing transmembrane protein 1)
- Kremen2 (kringle containing transmembrane protein 2)
- Lgr4 (leucine-rich repeat-containing G protein-coupled receptor 4)
- Lgr5 (leucine rich repeat containing G protein coupled receptor 5)
- Map3k1 (mitogen-activated protein kinase kinase kinase 1)
- Ndp (Norrie disease (pseudoglioma) (human))
- Pi4k2a (phosphatidylinositol 4-kinase type 2 alpha)
- Pip5k1b (phosphatidylinositol-4-phosphate 5-kinase, type 1 beta)
- Pparg (peroxisome proliferator activated receptor gamma)
- Prkcz (protein kinase C, zeta)
- Ptk7 (PTK7 protein tyrosine kinase 7)
- Ranbp3 (RAN binding protein 3)
- Rnf43 (ring finger protein 43)
- Ror2 (receptor tyrosine kinase-like orphan receptor 2)
- Rspo1 (R-spondin 1)
- Rspo2 (R-spondin 2)
- Rspo3 (R-spondin 3)
- Rspo4 (R-spondin 4)
- Scrib (scribbled planar cell polarity)
- Setdb1 (SET domain, bifurcated 1)
- Smarca4 (SWI/SNF related, matrix associated, actin dependent regulator of chromatin, subfamily a, member 4)
- Sost (sclerostin)
- Sostdc1 (sclerostin domain containing 1)
- Tab1 (TGF-beta activated kinase 1/MAP3K7 binding protein 1)
- Tab2 (TGF-beta activated kinase 1/MAP3K7 binding protein 2)
- Tmem67 (transmembrane protein 67)
- Tsc2 (TSC complex subunit 2)
- Wls (wntless WNT ligand secretion mediator)
- Yes1 (YES proto-oncogene 1, Src family tyrosine kinase)
- Znrf3 (zinc and ring finger 3)
